Term: primordium
Species: Homo sapiens
Database: TISSUES (Jensen lab), knowledge channel; confidence from 1 to 5
Description: The rudiment or commencement of a part or organ.
Identifier: BTO:0001886
Parent terms: is a embryonic structure
Child terms with annotated genes: heart primordium (9)
Aspect: BrendaTissueOBO

Genes annotated directly: confidence 4, UniProtKB-RC (9):
HAND2, KLHL31, LBH, MED29, TRIM45, ZNF322, ZNF382, ZNF383, ZNF480
